Transcription factor: EGR3 (early growth response 3)
Species: Homo sapiens
Database: ChEA3 tissue library, retina
Content: genes co-expressed with the factor in samples of this tissue

Co-expressed genes (300):
TMCO5B, MTND1P15, ADGRF2P, MOBP, MTND5P35, MTND5P3, TNIP3, SPTA1, MTND4P8, CYP2B7P, MTCYBP16, PLA2G2D, MTCO1P51, KIR2DL3, ZNF774, SSX2, SRARP, RP11-167N24.3, MTND4P22, MTCO1P11, LALBA, RP11-638I8.1, MUC17, HTN3, SULT2A1,
CNR2, MTCO3P39, OR2T27, MZB1, TRGV8, TPRXL, SKINT1L, CSN2, BMS1P8, SLC27A5, CD84, MTND5P9, CYP4F11, MTCO2P31, AL356289.1, AC079248.1, ANXA13, ATP5PDP1, RBMY2FP, RPS4XP5, DNAH8, MTND5P27, EFCAB12, BORCS8, MTND6P14,
RP11-47I22.4, MTND5P16, OR4D9, WFDC12, AL138479.3, PGLYRP4, LPAL2, CCL4, XCR1, RP11-128B16.5, IGHV3-16, EIF4BP4, RP11-342M3.2, TRPM8, MTND1P20, ZNF200, BMS1P17, SEL1L2, UMOD, CYP4F8, CHIAP2, ABCA9, PRDM7, TTC6, MAB21L4,
RP11-1003J3.1, GIMAP5, EPPIN, OR4N2, CA5A, DEFB116, GFI1B, RP11-846F4.6, RP3-393P12.1, ARHGAP15, OR51G1, TRPM6, MOSPD2, TESPA1, RP11-749H20.3, SSX3, AC008072.1, HTN1, SPATA2P1, CYP2C9, TAT, DIPK2B, CLEC9A, KIR3DX1, MTCO3P4,
SPATA31D4, FMO5, TBC1D8B, ADGRF1, BLK, MTND5P13, ADCY10, SPATA31D2P, TMEM45A, AKNAD1, RCSD1, ATAD3C, MTND5P24, SLC19A4P, MTCO3P13, ANKRD26P1, HLA-DQB2, RP11-526A4.1, PATE2, GSTA12P, PACRGL, TNFRSF9, SPN, LMNTD1, SLC7A7,
TCAF2, ELOC, ADAMTS4, RP11-455G16.1, OR10J9P, MTND2P12, FGR, HNRNPCP9, MECOM, RPL7L1P10, AP005901.1, OR7E94P, SLFN12L, MAB21L3, SFTPB, OR4A14P, RP11-814E24.1, AC008565.1, DPPA4, IGHVII-51-2, OLR1, MTCYBP7, COL28A1, HTRA4, USHBP1,
CTC-281F24.3, KLHL6, OR9I3P, ASTN2, MTATP6P17, VWA7, OFD1P12Y, SULT1C5P, SHE, WDR93, CFAP107, PATE4, WHAMMP2, MTCO3P7, FCRL2, NANOG, LRRC37A5P, OR5AR1, RP11-271K11.5, IQCF3, MTND5P32, HRG, C8orf34, APELA, GABRP,
SLC18A1, OR7E99P, ABO, RP11-9J18.1, KCNJ5, FCGR2B, MTND1P28, CD3G, HYKK, TMCO5A, FAM216B, OFCC1, THAP12P9, MCOLN2, PRAMEF1, CRYBB2P1, CD1E, TPM3P9, C9orf152, WHAMMP3, SLC25A45, CTC-250P20.1, ZNF519P3, PGBD4, OLA1P3,
ADGRE4P, AKR1B15, RP11-386I23.1, H2ACP1, RBMY2OP, RP11-321E2.12, TLR10, KCNE4, KRTAP26-1, TTC34, MTND2P4, KIAA2012, SPATA31D5P, GADL1, GLIPR1L2, BLOC1S6, NECTIN4-AS1, RP11-1281K21.10, NPAP1P6, OR2Z1, KCNV1, FAM181B, RP11-402K9.1, MROH2B, WDR95P,
CD40LG, USP17L16P, ATP9B, CD1A, BCORP1, FRG2FP, NOS1, LINC00680, KRTAP3-4P, TSPY3, RP11-287F9.1, SIGLECL1, BP-2171C21.2, OR11G1P, PRND, RP11-249L12.1, ERVFRD-3, SERTAD4BP, TAC4, AC004980.9, RPS20P1, FCRL3, GYG2P1, CR1L, ZNF480,
SLC22A9, SULT1B1, C4BPB, SMR3B, DYTN, RP11-1217F2.20, AC010091.1, LRRC37A9P, ATP10B, FAM197Y7, MIPOL1, POTEC, PRKCH, TREM1, CEACAM8, AC007875.2, JAML, RP4-569D19.5, CTD-2311M21.2, HMGB1P17, OPRM1, PRSS1, RHOH, RDH16, GPRASP3P1,
RP5-1063M23.3, ACSM5P1, RP11-307A17.2, AP002962.1, MS4A18, SLC2A5, IYD, PDE1B, TG, MTCO3P24, ZNF556, CYP4A11, SPATA6L, LRRC74B, CHP2, FCRL5, VWA3B, AC009237.4, LILRB4, UBTFL1, PPIAL4G, KMO, MIA2, SLC11A1, LRRC77P
